Disease: Liver Cirrhosis, Alcoholic
Species: Homo sapiens
Database: DisGeNET, all sources
UMLS: C0023891
Class: Disease or Syndrome

Score 0.3 or more (30):
PNPLA3 CYP2E1 TNF IL6 SOD2 CAT MPO TM6SF2 MBOAT7 BCL2 COL3A1 SMAD3 MMP2 RELA TGFB1 TIMP1 MIR141 MIR17 MIR93 MIR338 MIR423 MIR193B MIR483 MIR484 MIR421
MIR532 MIR589 MIR629 MIR885 MIR3615

Score 0.1 to 0.3 (4):
- MMP13 (matrix metallopeptidase 13)
- PLAU (plasminogen activator, urokinase)
- PPP1R16B (protein phosphatase 1 regulatory subunit 16B)
- SUGP1 (SURP and G-patch domain containing 1)

Score below 0.1, mostly text-mined (92):
- ADH1B (alcohol dehydrogenase 1B (class I), beta polypeptide)
- ADH1C (alcohol dehydrogenase 1C (class I), gamma polypeptide)
- ALDH2 (aldehyde dehydrogenase 2 family member)
- GSTM1 (glutathione S-transferase mu 1)
- AKR1A1 (aldo-keto reductase family 1 member A1)
- NAT2 (N-acetyltransferase 2)
- APOE (apolipoprotein E)
- AVP (arginine vasopressin)
- CD14 (CD14 molecule)
- GPC3 (glypican 3)
- CXCL1 (C-X-C motif chemokine ligand 1)
- GSTP1 (glutathione S-transferase pi 1)
- HLA-A (major histocompatibility complex, class I, A)
- HLA-B (major histocompatibility complex, class I, B)
- IL10 (interleukin 10)
- STAT3 (signal transducer and activator of transcription 3)
- TLR4 (toll like receptor 4)
- TP53 (tumor protein p53)
- ACTB (actin beta)
- ADH4 (alcohol dehydrogenase 4 (class II), pi polypeptide)
- ADH5 (alcohol dehydrogenase 5 (class III), chi polypeptide)
- AFM (afamin)
- ALB (albumin)
- FAS (Fas cell surface death receptor)
- ARG1 (arginase 1)
- CAV1 (caveolin 1)
- CEL (carboxyl ester lipase)
- CHI3L1 (chitinase 3 like 1)
- NCAN (neurocan)
- CSTB (cystatin B)
- CTLA4 (cytotoxic T-lymphocyte associated protein 4)
- CTNNB1 (catenin beta 1)
- CYBB (cytochrome b-245 beta chain)
- CYP1A1 (cytochrome P450 family 1 subfamily A member 1)
- CYP2C19 (cytochrome P450 family 2 subfamily C member 19)
- CYP4A11 (cytochrome P450 family 4 subfamily A member 11)
- ACE (angiotensin I converting enzyme)
- NQO1 (NAD(P)H quinone dehydrogenase 1)
- ENG (endoglin)
- GABPA (GA binding protein transcription factor subunit alpha)
- GABRG2 (gamma-aminobutyric acid type A receptor subunit gamma2)
- GGT1 (gamma-glutamyltransferase 1)
- GLUL (glutamate-ammonia ligase)
- GPT (glutamic--pyruvic transaminase)
- GPX1 (glutathione peroxidase 1)
- GRB2 (growth factor receptor bound protein 2)
- GSTT1 (glutathione S-transferase theta 1)
- HFE (homeostatic iron regulator)
- HGF (hepatocyte growth factor)
- IFNG (interferon gamma)
- IL1B (interleukin 1 beta)
- IL1RN (interleukin 1 receptor antagonist)
- IL2 (interleukin 2)
- CXCL8 (C-X-C motif chemokine ligand 8)
- INSRR (insulin receptor related receptor)
- LMNA (lamin A/C)
- MAT1A (methionine adenosyltransferase 1A)
- MDM2 (MDM2 proto-oncogene)
- MTHFR (methylenetetrahydrofolate reductase)
- NFE2L2 (NFE2 like bZIP transcription factor 2)
- NFKB1 (nuclear factor kappa B subunit 1)
- NOS3 (nitric oxide synthase 3)
- SERPINA1 (serpin family A member 1)
- PPARG (peroxisome proliferator activated receptor gamma)
- RARRES2 (retinoic acid receptor responder 2)
- RASGRF2 (Ras protein specific guanine nucleotide releasing factor 2)
- SERPINB3 (serpin family B member 3)
- SERPINB4 (serpin family B member 4)
- CCL4 (C-C motif chemokine ligand 4)
- SELE (selectin E)
- SLC1A2 (solute carrier family 1 member 2)
- TLR2 (toll like receptor 2)
- VDR (vitamin D receptor)
- XRCC1 (X-ray repair cross complementing 1)
- ST8SIA4 (ST8 alpha-N-acetyl-neuraminide alpha-2,8-sialyltransferase 4)
- MSC (musculin)
- GDF15 (growth differentiation factor 15)
- CCL4L2 (C-C motif chemokine ligand 4 like 2)
- FGF19 (fibroblast growth factor 19)
- CALCOCO2 (calcium binding and coiled-coil domain 2)
- PIAS3 (protein inhibitor of activated STAT 3)
- RIPK3 (receptor interacting serine/threonine kinase 3)
- SLC17A5 (solute carrier family 17 member 5)
- SPHK2 (sphingosine kinase 2)
- ARSH (arylsulfatase family member H)
- ENHO (energy homeostasis associated)
- CCL4L1 (C-C motif chemokine ligand 4 like 1)
- GGTLC5P (gamma-glutamyltransferase light chain 5 pseudogene)
- GGTLC3 (gamma-glutamyltransferase light chain family member 3)
- GGT2P (gamma-glutamyltransferase 2, pseudogene)
- GGTLC4P (gamma-glutamyltransferase light chain 4 pseudogene)
- PSC (Cholangitis, primary sclerosing)
